abdominal 5 ventral multidendritic neuron v'td2
Drosophila melanogaster, Alliance of Genome Resources curated wild-type expression

Ventral multidendritic neuron v'td2 with its soma located in segment A5. It projects near the dorsomedial fascicle (Qian et al., 2018).

Identifier: FBbt:00002586
Parent terms: is a larval abdominal 5 neuron; is a larval abdominal ventral multidendritic neuron v'td2

Genes expressed here (2):
- Gr33a (Gustatory receptor 33a): (third instar larval stage, in situ reporter) PMID:29367405
- Gr89a (Gustatory receptor 89a): (third instar larval stage, in situ reporter) PMID:29367405
